Gene list: r8 portion of ambiguous motor nucleus
Species: Mus musculus (genes given as human orthologs)
Database: Harmonizome dataset Allen Brain Atlas Adult Mouse Brain Tissue Gene Expression Profiles
Set type: tissue
Association: gene-tissue associations by differential expression of gene across tissues
Measurement: gene expression by in situ hybridization

High expression (1328):
MYO1A, RADX, IER3, SCAND1, TIMM21, ATP4B, RPS19BP1, GSC, EIF4ENIF1, ALMS1, HAL, ARL14EPL, SEC14L4, RCSD1, CSNK2B, TVP23A, PEX14, MFSD8, TAS1R3, ZNF511, ITGAX, TMPRSS5, TJAP1, EP400, METTL14,
PFN2, HIKESHI, LRP3, HOXC6, COX11, LRRIQ3, PSMB9, EHMT2, SOWAHD, FAM171A2, SI, MTIF3, C5orf47, CCDC68, TACR2, TRMT10A, BNIP3, ARHGAP23, NFE2L2, TBC1D2, MIEN1, SMIM20, REEP4, UCP1, DRC3,
AGFG2, ARB2A, TNNI1, ACO2, MOGS, MARCHF2, RAB32, PIP4P2, PRDM4, GOLT1A, WDTC1, AGPS, GPR18, ELMOD2, MRPL12, HSD17B7, TRAPPC2L, GPR157, MED23, SLC2A6, CATSPER2, CHRNA10, CYP2U1, FAM169A, TMEM231,
P2RX3, S100A5, TERB2, BFAR, ANKRD49, DOK4, NUP160, RNF181, TEX26, SKP1, SLC24A1, HOXC10, IPO8, CAVIN1, PKN1, ARL6IP6, EIF4B, GNE, CPNE1, QTRT2, STK35, TM2D1, KLHL40, STPG3, IL21R,
CDX2, CSTF1, KLRG2, EPC2, PFDN2, MAT1A, C18ORF21, HTRA3, CCDC83, ASPG, USP12, VTA1, TREX2, SERTAD2, MAGEA11, CDKN2D, PRSS41, PPP2R2B, GIP, IL18BP, CBLIF, SYK, POPDC3, RNF208, PFDN1,
ATP23, APOA4, ST6GALNAC1, PYCR3, AANAT, SERTAD1, MRPL45, FEZ2, HAPLN1, SAMD3, UBTD1, ACR, SIT1, MTPAP, NBEAL2, GYS1, SLC2A8, ZC3HAV1L, RPL35A, TSEN54, CYP4F2, MARF1, RARRES1, TXLNG, ZNF559-ZNF177,
HAPSTR1, RAB2B, BOLA3, MRPL20, CDC34, ECSCR, FBXO5, TNFRSF13C, TAS2R16, MYH13, BCL7B, POLM, CAMKMT, NUAK1, PRRG2, CDKL4, PTER, KIFC1, RBCK1, EIF6, ADAMTS3, AAMDC, RGS19, FASTK, ZDHHC6,
SMIM1, DCN, KLK8, SYT3, TAS1R1, RALBP1, ARHGEF18, MRPL58, TPGS1, OSTF1, DHRS7, LSM4, ACTRT3, LSM1, MRPS22, GLS, CDK2AP1, NAA10, CPLANE2, STAT1, ADAM9, GPR108, BCKDK, MYBL2, OAS1,
CD22, LAMB3, JAKMIP2, PAQR3, FLNC, NUTF2, BBS7, CPLX1, KRT13, PTRH1, LSM3, DDHD2, C1QTNF12, ERBB2, LRRC30, DCAF15, SCFD1, DDX28, DUSP22, CCT8L2, WNT10B, HSPB2, ZFAND5, ADAD2, ZNF444,
DMAP1, DUSP28, LYSMD1, CHST9, RFC1, SLC60A2, DNAJC15, ACSL6, HARS1, UBE4A, INSRR, PAM16, MVB12A, KARS1, FAM227B, NGDN, WDR81, ADPRM, OR11A1, PGAP4, FKBP3, NUDT21, HEXIM1, LRP5, GZMH,
CBX3, PGAP3, MPND, CCDC32, ZNF446, VPS53, PIK3CG, PPP2R5B, APOBEC4, MRPS21, ELOVL2, SOX5, SMCR8, SETBP1, SGCA, GHRH, PRXL2B, CD79B, TMEM79, MALL, RIOK3, KHK, SPATA9, SPINT4, CAMK2G,
VAC14, FANCE, SEPTIN14, TPRA1, UBE2V1, CAPN1, PAFAH1B1, ARL14EP, FSTL1, RTN3, DENND2C, ASB6, CYP2R1, CHRM2, MFSD6, XDH, TRIM6-TRIM34, CISD3, LCOR, HSPA14, LIMK2, TMEM147, SGO1, NOD1, MS4A6A,
RRP12, ERBB3, MPDU1, GPR183, FFAR4, DNAAF5, NDUFB4, ATMIN, NAALADL1, SYNCRIP, SOCS5, RGSL1, RPP30, DBP, ATP5IF1, WDR4, PRSS56, PAIP2B, DYNLT1, B3GNT8, CCR5, BDKRB2, THOP1, ISG20, GMNN,
HEBP2, SDF2, RAB22A, CDNF, SLC16A6, LOC390937, WNT8B, SLC44A3, STRIP1, COX5A, MRPL39, MAB21L3, ZCCHC2, ZNF420, DCUN1D4, TAS2R1, ATP9A, SLC27A4, ACER2, SLC39A4, USP35, VPS37A, ESS2, SMIM19, OAZ2,
TFPI, NARF, GNAT1, CCR6, ACRBP, NDUFB10, CSNK1D, B4GALT5, CTCF, UBXN11, INTS1, CYB5R1, BFSP1, MIDEAS, FGF18, CDYL2, MOS, ZNF519, BRMS1L, PNPT1, ZNF24, WDR31, TMEM50B, RUNDC1, ZNF2,
FAT1, SIAH3, EIF3B, SPTLC1, EML4, NCCRP1, GSTM4, KPNA7, ADORA1, DNAJB8, UNC5B, DNAJA1, INSR, TUBD1, KLHL27, LGALS8, GPT, GLB1L, SNORC, WDR89, CCDC186, KRT28, SCRG1, GPR137, DHRS1,
PAQR7, SH3BGRL, IRF6, PLAAT3, DDX27, IL7, SLC15A5, TASP1, AKAP10, LRP2, MYO1G, DPAGT1, TRAF1, RAB7B, ABCA7, LIPI, NIPAL1, PEX5, MME, CPVL, LIAS, STOML2, BRAT1, PYROXD2, TMEM273,
CHMP1A, MYH4, INIP, E2F6, TMEM267, ERBIN, NOP14, DET1, C1orf35, GUCD1, LRSAM1, FGF21, DOK3, EDARADD, ATOX1, CDCP2, MRPS18B, CCL19, ADRA2C, CISD2, LCK, KIF3B, TMC3, OR13G1, WDFY4,
IRF2BP1, SLC11A2, TBPL1, TC2N, ANKRD27, TOPBP1, ITSN1, NFX1, EHD4, STAMBPL1, IMMP2L, ZMAT5, KMT5C, MBNL1, SPMIP9, NSUN5, ASXL2, COPS7B, GMFB, TEX264, FGFR1, SVIP, FNDC11, GPSM1, NEUROG3,
CPN2, HERC6, UTP6, BMP6, NCOA7, RND3, SLC6A14, BID, PDILT, OOSP2, FBXW8, IL17F, TSLIG3C, DCK, SFR1, ADAM7, KLC2, LAT2, AMN, PPARGC1B, DGAT1, ST3GAL3, PELO, AFP, DOCK8,
ANKRD13C, AHNAK2, NAA60, UROS, MRPS5, PARP3, DNAJC25, SLBP, AP1AR, KLHL24, ARL6IP1, CMTM2, WDFY3, ADAMTS17, CD151, KRT25, ST3GAL1, TSKS, GLI2, TGM1, MOAP1, TTC3, HIBCH, STMN3, RNMT,
RP1, LIN28A, LDLRAP1, TMEM9B, CIAO1, ISG15, CLUH, PROSER1, NDUFA12, INTS6, FBXW10, SBNO2, ASXL1, CDKN2AIP, NUFIP2, EVI2A, ORC1, MFAP1, RFT1, PKD1L3, TCF7L1, RAB6B, ZNF8, RASSF9, DMRT3,
PHB2, OR4C3, ZAR1, BRD8, RBKS, SCYL1, CSPG4, ZNF691, RGL2, ANXA4, ENTPD2, NINJ1, RIGI, BLMH, CFAP52, AMFR, GBA2, CCR7, ADAMTS2, ST6GALNAC4, HCCS, BACE2, ELAC2, LGALS3, H2AZ1,
MYH14, GAS1, TTI2, B3GNT4, MANBAL, SLC26A6, FZD8, URB2, PIP4P1, LRRC14, CORO1C, METTL24, CAPRIN1, MIA2, GNG3, BEND5, GARIN2, PTGES3, HLA-A, CMTM4, MTRES1, SART3, AIF1L, ALOX5AP, PDZD7,
RIN2, MAP3K11, UIMC1, FMO3, C1orf56, TMEM80, MRAP2, CMC2, SCAPER, STBD1, THEM5, DUS1L, F13B, PLA2G4D, GDI2, PICALM, NOXRED1, TOMM20, MAGEB1, CDCA8, SLC35G1, RALGAPA1, SPATA13, HNRNPH2, TAT,
TCIM, TAF1B, PEX6, SLC9A8, ANAPC1, CABLES2, SUDS3, HECTD1, CASKIN2, SIGMAR1, GMDS, DHRS11, UFSP2, RDH14, NFIL3, COL4A3, PCDHB2, PRKCI, CFAP276, DDIT4L, CFAP300, PPP4R1, UBE2F, FBXO31, BCL9L,
SMAD6, NPAS4, SNX20, PCBP3, C19orf53, ATP6V1D, TRPC4AP, CD70, TSC22D1, NR1H2, NEU2, SCEL, HAUS1, RNF213, ABCA5, SAXO6, SLC12A8, ADH5, CENPF, CEACAM19, LHX4, RFTN1, MRPS10, HFE, USP48,
ACKR4, DEPTOR, CEP192, UBE2L6, CDYL, SPIN4, CHST4, ITPR2, NUP43, C4orf51, LRRK1, LARP4, SERPINA3, GUK1, CYP4F8, SOX13, LOC100129361, TBCB, FOXI1, NHERF2, PPL, KCTD9, ZNF208, ZNF276, P2RY2,
MAFG, SCRN3, WDR1, RARS1, OLFML2B, DLAT, RADIL, KNOP1, FDXACB1, PHF6, SECISBP2, CYB5B, TTC9, DSC1, CLCN6, GOLGA4, RAD21, CFAP298, SCN8A, QRICH2, TWNK, CACNG2, POLR2A, DYNLT2B, CTDNEP1,
SKA2, FBXO24, IL15RA, GHITM, DAP3, UGT8, EIF2B4, SIAH2, LOC728763, TMEM140, PLEKHA1, LPCAT2, EIF5B, ILRUN, ENKD1, OPA1, PCYOX1, MYH10, QDPR, MRPS2, SBNO1, FBXO46, DLX2, SLC41A3, NTF4,
SLC4A2, TM9SF2, SLC7A2, MS4A13, GBF1, SCN4A, RHOF, HMX1, METTL21C, RAB40B, ZNF706, PPHLN1, VPS37B, APPBP2, TGM4, DEF6, NYAP1, ANKRD33, NUDT4, FKBP11, MRPS11, AGAP1, CXCL16, MMP15, MOB3C,
BBIP1, COMTD1, AQP9, ASCC2, TMEM42, TRIM72, EVPL, KLC1, CSNK1G3, FASN, GHRL, TUSC2, FDXR, AFF4, OR51T1, IWS1, BCAM, B2M, SEMA4A, LIPE, TRIM35, TRPM5, PACSIN2, RAD54B, RFK,
NAT9, TMA16, CHD4, FNTA, JUND, LGALS1, TFB1M, FBXL18, KIF26B, KLHL21, ZFYVE9, DDT, NRF1, SLC35A5, PCDHGB5, CFAP221, ACTR1A, MS4A7, ADAD1, HTRA4, ATXN3, IL17RC, IDNK, POLR2F, KASH5,
TRIM2, CYP4A11, ALDH1A2, COL4A4, TMEM117, IL17RB, COPS9, PRRG1, YAP1, TUBB4A, EPC1, OGFOD2, FBXO2, GBGT1, SERPINA6, BSCL2, TCIRG1, PNCK, DCAF10, UGP2, UTRN, STN1, METRNL, RPRD2, GLTPD2,
GPR22, CDK16, INAVA, SNRPB2, ZNG1A, INO80D, CFAP299, IMP4, CNIH1, SMPX, THRSP, SLC17A8, TALDO1, LAP3, CCR3, PI4KA, TAP1, CMAS, SLC10A3, SETD7, TPX2, CCDC126, ZIK1, NOL7, KDM3B,
CLEC4F, XKR9, PEBP1, MINAR1, RIBC1, CPSF3, LRRC75B, OR9Q1, ZMAT1, IL12RB1, BCL2L12, POGLUT1, WDR5B, DLX3, MRPL34, AEN, PHLDA1, TPRG1L, SCAMP2, C8orf33, SCN9A, CCDC22, REEP6, SLC38A7, CSRNP1,
KCNH2, DDX25, ARHGAP35, SNIP1, EID3, ARAP3, PNKP, CCNA2, RNF168, IDUA, RO60, OR2C1, PSEN1, GPR63, RPS18, TMCC2, TRIM47, G6PC2, ISY1-RAB43, MECR, MRC1, HOXC13, MRPL52, GPR84, P2RX5,
MOV10L1, TIPRL, HAUS8, HPD, E2F4, LUM, BABAM1, PPP2R2A, KIF6, SEMA6B, DRC5, MRPS35, GLUD1, RXRB, TREH, KCNE4, ASTE1, CHCHD10, STAR, MARVELD2, GCKR, HECW1, SMG9, RYK, ADAMTSL5,
CYTH1, SGCB, SEC16B, NDST4, PDIK1L, PLBD1, VPS4A, VDAC3, DAD1, G3BP2, PNKD, ZNF146, PILRB, LETM2, RSAD1, SCRN2, MAPKAPK5, TSTD1, NLRC3, DLX1, SLC5A1, MRPS18A, C3orf62, A4GNT, MGME1,
NARS1, MGAT5, CAPN13, HDGF, MAP7D1, FAM199X, TMEM106A, MROH6, YWHAH, ZNRF2, GFOD2, IL22RA1, SLC10A1, PRKCZ, DFFA, SLC4A9, MGARP, VEPH1, NEK5, NUDCD2, RUFY1, CLDND2, ZNF764, NSD1, TNFRSF21,
HEBP1, TIGD3, ABCA3, UFC1, LARP4B, PSTPIP1, POLR1B, COPA, LSG1, CUL4A, MAPRE1, C3, WWC2, TP53BP2, CD302, TMEM242, PDHB, NOL3, SLC19A2, GLE1, BCL2, FBXO6, SAR1B, DOK5, BCAR1,
ENGASE, TFAP2A, LGMN, MYL6, TASL, DNAI7, PRELID3B, GPX7, CCR4, ARMH3, MRNIP, BTRC, SMURF1, SERPINB2, BCAT1, CALML5, CARMIL2, CNTNAP4, SNAP91, PFN3, LCP2, PHOSPHO1, CARF, HABP4, APH1A,
CUEDC2, EPGN, PIGA, TK1, RGS6, VIL1, HTR7, C6orf136, ARMCX1, CHGA, HADHA, DDX19B, MZB1, TMEM26, GGN, ZNF32, PRELID2, TNPO1, TNNI3, APLNR, EFEMP2, MCM5, CCDC198, CIAPIN1, TBC1D23,
FIS1, FAIM2, NDUFB2, CIDEC, BCOR, FSCN3, NAT10, MPPE1, TRIP4, CD4, ANKRD35, NCOA4, LRRN4CL, COL14A1, ADAM19, SNRPA1, OR10V1, ZNF583, CYCS, MCC, TMEM184B, HSD3B2, MSANTD3, LAMA3, EIF2AK3,
MYC, ZSCAN22, PKMYT1, STX2, MRPL10, KATNIP, RHOG, FOXD3, CFDP1, NOP9, CYP51A1, FXYD3, HORMAD2, HEPH, FARSA, SNAPC3, HP, MDFIC, VSX1, DNAJB4, PPM1K, ZBTB12, ERAS, TMEM14C, SLC44A1,
COX10, POR, PTGFR, IL2RA, TIMM17A, SLC13A2, NFATC2, PAN3, ZNF770, BHMT2, MED18, IQCH, ADAMTS5, ST3GAL6, SRPRB, DPP8, PPARG, CLEC5A, FBRS, ZFTRAF1, NAPRT, UPK3BL1, DPP9, HGS, BCL2L15,
GPX2, CGRRF1, TBX21, TMIE, TMEM43, LETMD1, IQCB1, PCYOX1L, KDM2B, ANKRD11, TSHZ1, OSM, TCF19, YWHAB, COPS7A, ASIC5, LAMTOR3, LCMT2, FAM13C, LIFR, CHRNA7, DDX10, VARS1, RPAIN, IFI16,
LYNX1, KRT73, NEFL, ATIC, CYGB, TBC1D16, ALDOA, MSTO1, SLC7A6, C8orf58, PTPN21, UBE2C, ETFRF1, KMT2C, BCO1, LOC101929327, GTPBP8, RPL6, TREX1, SIGLEC1, GPHN, CIMAP2, MYO18A, PFDN4, ALG2,
PNPO, ORMDL3, PRIMPOL, FZD9, UBE2M, IKBKB, AGTR1, APBB1, MTHFD2, HSPB1, TNFSF14, NEMP1, PAK2, SYAP1, TOP2A, TYR, GNG7, MRPL33, PSMD7, STAM, NT5DC1, LAMA1, CD248, NDUFB3, SLC10A5,
MOSPD1, PDGFA, PRKAB1, CHMP3, GJD2, RNASEH2C, IKBKG, SURF1, F2RL3, PAPOLA, TFF1, SGCG, SLC30A9, C2CD4A, EHF, ARHGAP21, DEPP1, TOR4A, FAM90A1, HR, STC2, PRMT9, ARHGAP22, CYP2E1, EIF3I,
MSH2, FLII, SUGT1, CDS2, PLG, RIPK1, KCNC4, SIN3B, COL9A1, LRRC72, SH3TC1, MAP1B, AASDHPPT, PJVK, SMARCE1, SPATA16, NR2C2AP, COL12A1, C5orf63, GPATCH2, OCIAD1, MCRS1, ACACB, IL33R, SPRTN,
RYR2, BTNL9, MYO1C, FBXO42, MYH11, STAP1, SDR16C5, LPAR3, NELFB, APLP1, MTF1, CDC20, NRBP1, FITM2, CNTN2, GPHB5, PIGX, ATG7, ARHGEF19, TNXB, TMEM86B, TFEB, MYCT1, MSMO1, BUD23,
RPP14, TOB2, ZFP90, TFE3, SNURF, SYNJ1, METTL6, TIMP4, MYB, ASAP2, B4GALT6, P3H4, ACLY, METRN, IZUMO1, NECAP1, CIZ1, SIGLECL1, GUCY2D, PRKAR1A, CNKSR1, PWWP2B, MRFAP1, CCL1, COL7A1,
NT5C1B, ATP6V1E1, TMEM230

Low expression (288):
FAM174A TEX38 UNC93A UAP1L1 SAXO5 TRPC3 SLC39A1 SEMA4C SLC15A3 ADAMTS9 EIF3L RHOBTB2 PRSS33 OR10W1 SMOX TMEM212 MICOS10 SEMA3G SLCO2A1 CNTROB ZNF717 MAN1A2 DRC10 RTL6 CASP7
HIF3A CNOT10 PCDHGC3 MYOD1 FXR2 SSPN ANAPC16 TEX36 CNPY4 GLI3 ILK RDH5 UCN3 LY6G6C MDM4 PATZ1 AGO3 TFAP2D ANKK1 FBXL5 SPATA2 C1orf174 CYC1 YPEL2 NR2C2
SH3KBP1 ADARB2 DNMBP CCDC117 ZNF471 TMEM237 STK38 MFRP NME7 YTHDF3 FSHR ACAD8 CLPX MPV17L2 GARIN1B DPY19L3 KCTD14 GRK3 CCDC28A RUFY4 PMM2 TSPYL1 XYLT2 NR2F1 ZNF76
PPP1R15B NR3C2 SKAP2 ERG CSGALNACT1 DDX31 KLF6 BEX4 IFT38 CCN5 MAST3 NDEL1 LRIT1 WDR26 ERGIC1 HNRNPK FNDC8 HEPHL1 APPL2 GOLGA2 AP3B1 PIGC ATXN7L1 SLC6A20 LAMA4
ACOX1 SAR1A SP3 PDP2 FSCN1 SYNE2 VLDLR EFCAB5 ZNF648 GALNT15 ARL6IP5 DOT1L WIZ C12orf57 PSMG3 RBM18 PPRC1 ARFGAP3 HIF1A MORC4 CUEDC1 SNAI1 STX5 FKRP ADCY6
RING1 PDX1 RSBN1 SH3RF3 CCL20 KRT40 AKR1C4 DNAL4 CPSF7 RNASE12 CCNY PABPC4L CPNE5 OR9A2 TFCP2L1 UTP18 LANCL3 PRSS57 BMP2 KBTBD2 RIPK3 TMEM64 MCRIP1 TFAP2C PNMA2
AMIGO3 SUPT5H APOB ADNP2 GRIP1 FAM110D SAP130 HDAC4 ADGRD1 KDM4B ARFGAP2 API5 DMAC1 EVC NCOA3 NGRN CTSG NELL2 SCIN ZEB2 FAM234B LACC1 EIF5A KHSRP RANBP1
FAH LOC102723903 RAMP2 SNX15 NLGN2 RICTOR CAMSAP2 ZNF664 PHF13 ARMC10 ZMYND8 RARG SPHK2 SRP68 SAMD5 UTP15 GJB2 FCSK NUDT16L1 ALG3 GATA3 TOLLIP CBLL1 PDCD4 POMGNT1
GPR3 DESI2 PLAGL1 ARHGAP44 SDCCAG8 DRD1 RMI1 FYN PRDM14 C7 FMNL3 DRAM1 ZNF267 TMEM108 SLITRK3 PSMD3 SUN1 NECTIN2 CSRNP3 SHISAL1 PTAR1 MPV17 NLGN3 DSTYK PGPEP1L
MFSD11 CDK17 CILK1 RNF215 PM20D1 BTBD7 GIGYF2 FRMD4A YEATS4 AKNA PTBP1 LURAP1 RNH1 FUCA1 RRAS DDR2 TMED10 PTPDC1 RNF6 CXCL6 EEF1G PNISR KREMEN1 SGMS1 XCL1
PABPN1L SLC30A1 MIX23 NRARP TGS1 PLEKHM3 CLMN CREG1 PISD DEUP1 ACSBG1 IGF2R METTL8 ZPLD1 KLF5 RDH10 EXD2 IYD KCNG3 VPS37D RPGR EXT2 TAFA2 BOP1 RPL31
OR51I2 LSR DNM1 DOCK5 PARP12 EPHA6 ITCH KLRG1 ALDH6A1 PTDSS1 ZBTB42 WDR17 SETDB1
